Relations of Homo sapiens DEFB107B in curated interaction databases, through Pathway Commons

DEFB107B interacts with ADAM11 (BioGRID) [PMID 33961781]; CACNA2D2 (BioGRID) [PMID 33961781]; HSPA5 (BioGRID) [PMID 33961781]; IDE (BioGRID) [PMID 33961781]; ITGA4 (BioGRID) [PMID 33961781]; LEPR (BioGRID) [PMID 33961781]; MICA (BioGRID) [PMID 33961781]; SPIN1 (BioGRID) [PMID 33961781]; SPIN2B (BioGRID) [PMID 33961781]; SPIN3 (BioGRID) [PMID 33961781]; SUSD1 (BioGRID) [PMID 33961781]; ZZEF1 (BioGRID) [PMID 33961781].